# hereditary spastic paraplegia 7

Organism: Xenopus tropicalis
Source: Alliance of Genome Resources disease annotations
Evidence codes: IEA electronic annotation

A hereditary spastic paraplegia that is characterized by slowly progressive onset, usually between 18-60 years of age, and generally more severe spasticity and has material basis in mutation in the SPG7 gene on chromosome 16q24.

Associated genes (1):
- spg7 (spastic paraplegia 7 (pure and complicated autosomal recessive)): implicated via orthology, IEA based on SPG7 (Hsa), Spg7 (Dme), Spg7 (Mmu)

Identifier: DOID:0110816
Synonyms: autosomal recessive spastic paraplegia 7; hereditary spastic paraplegia, paraplegin type; spastic paraplegia 7; spastic paraplegia type 7; SPG7
Parent terms: is a autosomal recessive disease; is a hereditary spastic paraplegia
